# cell fate determination

Organism: Xenopus tropicalis
Source: Gene Ontology annotations
Aspect: biological process
Evidence codes: IEA electronic annotation

The cellular developmental process involved in cell fate commitment that occurs after cell fate specification, in which a cell is irreversibly committed to a cellular developmental fate which is heritable on cell division.

Genes annotated directly (1):
- notch3 (notch 3): acts upstream of or within, IEA

Identifier: GO:0001709
Parent terms: is a cellular developmental process; part of cell fate commitment
